# SB 243213

Organism: Homo sapiens
Source: DSigDB
Evidence: PubChem bioassay activity

Targets (3):
- HTR2B (5-hydroxytryptamine receptor 2B)
- HTR2A (5-hydroxytryptamine receptor 2A)
- HTR2C (5-hydroxytryptamine receptor 2C)
